Organism: Danio rerio
Source: Alliance of Genome Resources disease annotations
Evidence codes: IEA electronic annotation

Associated genes (1):
- tgfb3 (transforming growth factor, beta 3): implicated via orthology, IEA based on TGFB3 (Hsa)

Disease: arrhythmogenic right ventricular dysplasia 1
An arrhythmogenic right ventricular dysplasia that has material basis in heterozygous mutation in the TGFB3 gene on chromosome 14q24.
Identifier: DOID:0110070
Synonyms: ARRHYTHMOGENIC RIGHT VENTRICULAR CARDIOMYOPATHY 1; ARRHYTHMOGENIC RIGHT VENTRICULAR CARDIOMYOPATHY, TYPE 1; ARVC1; ARVD1; familial arrhythmogenic right ventricular dysplasia 1
Parent terms: is a arrhythmogenic right ventricular cardiomyopathy; is a autosomal dominant disease
